Gene set: PMC10103842-DataSheet4.xlsx-ONC201 GO UP-Transcripts Used
Species: Homo sapiens
Database: Enrichr library Rummagene signatures
Study: PMC10103842
Set type: gene sets mined from supplementary tables of open-access papers
Resource: https://rummagene.com/

Labelled up (677):
ABCC3, ABCF2, ABCF2-H2BK1, ABCG1, ABI3BP, ABLIM3, ACAD11, ACADSB, ACP6, ACTL6A, ADAMTS6, ADAMTSL4, ADAT1, ADAT2, ADCK5, ADGRA3, ADGRG2, ADM2, AGO2, AGO3, AHCYL1, AIG1, AKAP17A, AKAP17BP, AKNA,
AKR1C1, AKR1C2, AKR1C3, AKR1C4, AKTIP, ALKBH3, ALPK1, ANAPC1, ANK2, ANKMY1, ANKRD11, ANKRD12, ANKRD42, ANKZF1, ANO6, AP1AR, AP1G2, APBB3, ARHGAP26, ARHGEF2, ARID4B, ARPP19, ASB1, ASNS, ASS1,
ATMIN, ATP5F1C, ATRN, ATXN3, ATXN7, AZI2, B4GALT7, BCAT1, BCL2, BDH2, BEST1, BIN3, BOD1, BOD1L2, BRAP, BROX, BRWD1, CALCOCO2, CALM2, CAMKK1, CAMSAP2, CAPN2, CAPRIN2, CARF, CARS1,
CASC3, CBLB, CBS, CBY1, CCDC163, CCDC174, CCDC9, CCND3, CCNL2, CCPG1, CCSER2, CD55, CDC42BPA, CDH13, CDK16, CDK20, CEACAM19, CFAP263, CFAP69, CHD1L, CHMP2A, CIRBP, CLCN3, CLCN5, CLDN15,
CLIP1, CMIP, CNTNAP1, COBLL1, COG1, COL6A2, COL6A3, COLGALT1, COPA, COPS5, CORO1C, CPNE7, CRACR2B, CRCP, CREBRF, CSAD, CSNK1A1, CSNK2A1, CSNK2A3, CTAGE1, CTAGE15, CTAGE4, CTAGE6, CTAGE8, CTAGE9,
CTBS, CTC1, CTIF, CTSD, CUL9, CXCL1, CXCL2, CXCL3, CYP2R1, D2HGDH, DCTN4, DCUN1D4, DDIT3, DDRGK1, DDX10, DDX49, DGKA, DHDDS, DKC1, DNHD1, DOCK6, DPH7, DPM1, DRC4, DTD1,
DTWD1, DYM, DYNC1LI2, DYNC2I1, DYNC2LI1, DYRK3, E2F5, EEF2KMT, EEIG1, EIF1, EIF2B5, EIF2S3, EIF2S3B, ELAPOR2, ELMOD1, ELP2, ENPP2, ERAP1, ERCC6, ERFE, ERGIC1, ERP29, ERRFI1, EXOSC8, FADS3,
FAH, FAM76B, FAM86B1, FAM86B2, FAM91A1, FBXL13, FBXL8, FBXO25, FBXO32, FLCN, FLNB, FLRT1, FLYWCH1, FMNL1, FMR1, FNBP1, FNBP4, FOXK2, FRA10AC1, FTH1, FYN, G6PD, GATAD1, GCFC2, GCLC,
GCLM, GDAP2, GDF15, GFPT1, GIGYF1, GK5, GLRX, GMPPA, GPCPD1, GPR108, GPT2, GTF3A, GTPBP2, HACE1, HAX1, HDDC3, HEATR1, HEMK1, HERPUD1, HIKESHI, HIPK2, HMBOX1, HMGN1, HP1BP3, HPS4,
HTRA3, HYOU1, IARS1, IBTK, ICA1L, ICE2, IDH1, IFRD1, IFT38, IFT88, IGF2BP2, IL13RA1, IL20RB, IL33R, IL6ST, IMMP2L, IMPACT, INSR, INTS10, INTU, IPO9, IRF1, ISCU, ITCH, ITGA5,
ITGB4, JDP2, JMJD7-PLA2G4B, KAT2A, KATNBL1, KCMF1, KCNG1, KCNMA1, KDM4C, KDM6B, KIAA0319L, KIZ, KLF3, KLF4, KLHDC2, KLHL29, KLHL36, KLHL5, KMT5B, KRI1, KRT86, L3HYPDH, L3MBTL2, LARP1, LARP6,
LIAS, LMO4, LONP1, LRRC27, LRRC49, LTB4R, LTB4R2, LUC7L2, MAMDC4, MAML3, MAN2C1, MAP2K5, MARCHF5, MARCHF6, MARF1, MARK3, MARS1, MAT2A, MBNL2, MCUR1, MED10, MEF2D, MIA2, MIA3, MINDY4,
MKNK2, MKRN1, MKRN4P, MLKL, MLLT6, MLXIP, MLXIPL, MME, MORC2, MRNIP, MRPL32, MSH5, MST1, MST1L, MSTO1, MTERF1, MTHFD1L, MTHFD2, MTHFS, MTMR4, MTRR, MXD1, MXI1, MXRA8, MYO1B,
MYO9A, N4BP1, NAA25, NADK2, NARS1, NAT9, NBR1, NCAM1, NCKAP5L, NCOA3, NDUFAF7, NEBL, NECAP1, NEIL2, NEK1, NFE2L1, NFKBIL1, NFXL1, NHLRC3, NIPAL3, NISCH, NIT2, NKD2, NKTR, NOMO1,
NOMO2, NOMO3, NOP14, NOP53, NPDC1, NPLOC4, NQO1, NRCAM, NRDC, NSMAF, NT5C3A, NUPR1, ODF2, OGT, OSBPL10, OSBPL6, OSER1, OXCT1, OXNAD1, PABPC1, PABPC1L, PABPC3, PAFAH1B1, PAN2, PARP11,
PARP8, PAWR, PAXBP1, PCDH1, PCGF5, PCK2, PCM1, PCMTD2, PCNP, PCNX1, PDCD4, PDXK, PDZD8, PER1, PEX1, PGAP1, PGAP2, PGGHG, PGM2, PHF21A, PHGDH, PHYKPL, PICK1, PIGA, PIGL,
PKD1, PLA2G4B, PLBD2, PLPP5, PLRG1, PMS2, POC1B, POLD4, POLI, POLR1A, POLR1H, POLR3C, POLRMT, POR, PORCN, PPIL3, PPM1K, PPOX, PPP1R15A, PPP2R3B, PPP2R5E, PPWD1, PRDX6, PRELID3B, PRIMPOL,
PRMT5, PRNP, PROSER3, PRPF40A, PRSS53, PSAP, PSAT1, PSMA3, PTGR2, PTK2B, PTP4A2, PTPDC1, PTPN13, PTPN4, PTPRG, PTPRM, PUS7L, PYCR1, PYCR2, PYGB, PYGO1, QSOX1, R3HDM2, RAB10, RAB3GAP1,
RAB3IP, RABL2A, RABL2B, RAI14, RALGAPA1, RALGDS, RANBP2, RAP1GAP2, RBCK1, RBM6, RBMS2, RC3H2, RCCD1, RELN, RFC5, RHBDD2, RHEB, RICTOR, RILPL1, RIOK3, RIPK2, RNF114, RNF146, RNF19A, RNF217,
RNF6, ROBO3, RPAP1, RPAP2, RPF2, RPGR, RPL13A, RPS12, RPS27, RSAD1, RSKR, RTCA, SAFB2, SAMD4B, SARS1, SDAD1, SDCCAG8, SEC24D, SENP5, SEPSECS, SERPINH1, SESTD1, SFSWAP, SH3BP2, SH3KBP1,
SH3TC1, SHMT2, SIRT3, SIRT5, SKIL, SLC12A6, SLC1A5, SLC24A1, SLC25A29, SLC25A36, SLC25A37, SLC27A1, SLC30A7, SLC35A4, SLC35E2A, SLC35E2B, SLC37A2, SLC37A3, SLC38A1, SLC38A9, SLC43A1, SLC48A1, SLC6A9, SLC7A11, SLC7A2,
SLCO4A1, SLFN5, SMOX, SNRK, SNUPN, SNX17, SORBS2, SPCS3, SPG21, SPIDR, SPIRE1, SPOUT1, SPRY4, SPTB, SPTBN2, SPTLC1, SQSTM1, SRGAP1, SRP9, SSBP2, STC2, STIM1, STK24, STK36, STK4,
STK40, STRN, STX16, SUPT3H, SYT7, TACC2, TADA2B, TAF1A, TARBP1, TARS1, TATDN3, TAX1BP1, TBC1D8, TCAF2, TCAF2C, TCEA1, TFDP2, TFG, TFRC, TGIF1, THBS3, THRAP3, TIMM23, TIMM23B, TIMM44,
TIPARP, TK2, TLK1, TMEM120B, TMEM150A, TMEM175, TMEM182, TMEM184B, TMEM214, TMEM231, TMEM267, TMEM41B, TMEM79, TNC, TNPO3, TP53BP1, TPD52L1, TPR, TRA2A, TRAPPC6B, TRIB3, TRIM16, TRIM16L, TRIM25, TRIM27,
TRMT44, TSC22D3, TSEN15, TTC17, TTF2, TUBE1, TUT4, TVP23B, TVP23C, TVP23C-CDRT4, TXNDC5, TXNRD1, U2AF1L4, UAP1L1, UBE2G2, UBR5, UCN, UFSP2, UGGT2, ULK1, UNC50, UNC5B, UPP1, USE1, USP25,
USP36, VAMP4, VEGFA, VPS26B, VPS37A, VPS41, VRK2, WARS1, WASHC4, WDR19, WDR27, WDR33, WDR35, WDR45, WDR45B, WSB1, XBP1, XPO1, XPOT, YIPF6, YJEFN3, ZBTB25, ZBTB38, ZBTB7B, ZC3H8,
ZCCHC8, ZDHHC17, ZEB1, ZFAND1, ZFC3H1, ZFHX3, ZFP36L1, ZFP64, ZFYVE28, ZHX3, ZMYM6, ZNF277, ZNF292, ZNF585A, ZNF585B, ZNF641, ZNF687, ZNF770, ZNG1A, ZNG1B, ZNG1C, ZNG1E, ZNG1F, ZNHIT1, ZPR1,
ZXDC, ZZEF1
